Pathway: Signaling events mediated by HDAC Class II
Species: Rattus norvegicus
Database: NCI-Nature Pathway Interaction Database, Enrichment Map gene sets
Note: members projected from human orthologs

Genes (26):
- Gnb1 (G protein subunit beta 1)
- Rfxank (regulatory factor X-associated ankyrin-containing protein)
- Bcl6 (BCL6, transcription repressor)
- Hsp90aa1 (heat shock protein 90 alpha family class A member 1)
- Ywhae (tyrosine 3-monooxygenase/tryptophan 5-monooxygenase activation protein, epsilon)
- Grk2 (G protein-coupled receptor kinase 2)
- Ran (RAN, member RAS oncogene family)
- Mef2c (myocyte enhancer factor 2C)
- Ube2i (ubiquitin-conjugating enzyme E2I)
- Camk4 (calcium/calmodulin-dependent protein kinase IV)
- Gata1 (GATA binding protein 1)
- Gata2 (GATA binding protein 2)
- Tubb2a (tubulin, beta 2A class IIa)
- Ncor2 (nuclear receptor co-repressor 2)
- Ranbp2 (RAN binding protein 2)
- Srf (serum response factor)
- Esr1 (estrogen receptor 1)
- Hdac10 (histone deacetylase 10)
- Hdac3 (histone deacetylase 3)
- Ankra2 (ankyrin repeat family A member 2)
- Hdac7 (histone deacetylase 7)
- Nr3c1 (nuclear receptor subfamily 3, group C, member 1)
- Ywhab (tyrosine 3-monooxygenase/tryptophan 5-monooxygenase activation protein, beta)
- Xpo1 (exportin 1)
- Hdac4 (histone deacetylase 4)
- Hdac11 (histone deacetylase 11)
